Killer cell immunoglobulin like receptors (KIR)
Homo sapiens, HGNC gene groups

Killer-cell immunoglobulin-like receptors (KIRs), are a family of cell surface proteins found on important cells of the immune system called natural killer (NK) cells. They regulate the killing function of these cells by interacting with MHC class I molecules, which are expressed on all cell types. This interaction allows them to detect virally infected cells or tumor cells that have a characteristic low level of Class I MHC on their surface. Most KIRs are inhibitory, meaning that their recognition of MHC suppresses the cytotoxic activity of their NK cell. Only a limited number of KIRs have the ability to activate cells. KIR molecules are highly polymorphic, meaning their gene sequences differ greatly between individuals, so that different individuals possess different arrays/repertoires of KIR genes.

Identifier: HGNC group 620
Parent terms: subgroup of Immunoglobulin like domain containing

Members (18):
KIR2DL2, KIR2DL5A, KIR2DS5, KIR3DS1, KIR3DP1, KIR2DS4, KIR2DL1, KIR2DS1, KIR2DL4, KIR3DX1, KIR2DS3, KIR2DP1, KIR2DL5B, KIR3DL1, KIR2DS2, KIR2DL3, KIR3DL2, KIR3DL3
